# positive regulation of triglyceride lipase activity

Organism: Homo sapiens
Source: Gene Ontology annotations
Aspect: biological process
Evidence codes: IDA direct assay

Any process that increases the activity of triglyceride lipase.

Genes annotated directly (1):
- PNLIP (pancreatic lipase): involved in, IDA PMID:9631512

Identifier: GO:0061365
Synonyms: positive regulation of TAG activity
Parent terms: is a positive regulation of lipase activity
